Organism: Drosophila melanogaster
Source: Gene Ontology annotations
Aspect: molecular function
Evidence codes: IBA biological aspect of ancestor; IEA electronic annotation; ISS sequence or structural similarity; NAS non-traceable author statement

Genes annotated directly (1):
- muc (midline uncoordinated): enables, IEA; ISS; IBA

Complexes and other annotated entities (2):
- Mitochondrial pyruvate dehydrogenase complex, Pdha1 variant: enables, NAS PMID:38741935
- Mitochondrial pyruvate dehydrogenase complex, Pdha2 variant: enables, NAS PMID:38741935

GO term: dihydrolipoyllysine-residue acetyltransferase activity
Catalysis of the reaction: N(6)-[(R)-dihydrolipoyl]-L-lysyl-[protein] + acetyl-CoA = N(6)-[(R)-S(8)-acetyldihydrolipoyl]-L-lysyl-[protein] + CoA.
Identifier: GO:0004742
Synonyms: dihydrolipoamide S-acetyltransferase activity
Parent terms: is a S-acetyltransferase activity; is a catalytic activity, acting on a protein
